# microcephaly with or without chorioretinopathy, lymphedema, or impaired intellectual development

Organism: Homo sapiens
Source: GenCC gene-disease validity submissions

Genes (1):
- KIF11 (kinesin family member 11): strong (autosomal dominant, Ambry Genetics); definitive (autosomal dominant, ClinGen) PMID:22284827 PMID:28785766; strong (autosomal dominant, Labcorp Genetics (formerly Invitae)) PMID:17449012 PMID:22284827; supportive (autosomal dominant, Orphanet) PMID:22284827; 2 more

Identifier: MONDO:0007918
